Organism: Homo sapiens
Source: Gene Ontology annotations
Aspect: biological process
Evidence codes: IDA direct assay; IEA electronic annotation; IGI genetic interaction; IMP mutant phenotype; ISS sequence or structural similarity; TAS traceable author statement

Genes annotated directly (40):
- AREG (amphiregulin): involved in, IEA
- BAMBI (BMP and activin membrane bound inhibitor): acts upstream of, IMP (occurs in mesenchymal stem cell) PMID:21042576; IMP (occurs in mesenchymal stem cell) PMID:21743293
- CDK6 (cyclin dependent kinase 6): involved in, IDA PMID:15254224
- CHRD (chordin): involved in, IMP PMID:18533030
- CRIM1 (cysteine rich transmembrane BMP regulator 1): acts upstream of, IMP (occurs in mesenchymal stem cell) PMID:21042576; IMP (occurs in mesenchymal stem cell) PMID:21743293
- DLK1 (delta like non-canonical Notch ligand 1): involved in, IDA (negatively regulates osteoblast differentiation) PMID:21308776
- FGF23 (fibroblast growth factor 23): involved in, IDA PMID:18282132
- GREM1 (gremlin 1, DAN family BMP antagonist): acts upstream of or within, ISS (occurs in mesenchymal stem cell of the bone marrow) PMID:27910957 | involved in, IMP PMID:27036124
- GSK3B (glycogen synthase kinase 3 beta): involved in, IMP (occurs in mesenchymal stem cell of the bone marrow; part of negative regulation of mesenchymal stem cell differentiation) PMID:24023731
- HDAC7 (histone deacetylase 7): involved in, IMP PMID:17997710
- LRP5 (LDL receptor related protein 5): involved in, IMP PMID:17680723
- MEN1 (menin 1): acts upstream of or within, IGI with MGI:MGI:1316736 PMID:15563473
- MIR100 (microRNA 100): acts upstream of, IMP (occurs in mesenchymal stem cell of adipose tissue) PMID:22684006
- MIR106A (microRNA 106a): acts upstream of or within, IDA (occurs in mesenchymal stem cell of adipose tissue) PMID:23399447
- MIR125B1 (microRNA 125b-1): acts upstream of, IMP (occurs in mesenchymal stem cell of the bone marrow) PMID:28214897
- MIR138-1 (microRNA 138-1): involved in, IMP (occurs in mesenchymal stem cell of the bone marrow) PMID:21444814; ISS
- MIR140 (microRNA 140): acts upstream of, IGI with BMP2 (occurs in mesenchymal stem cell) PMID:24928442
- MIR17 (microRNA 17): acts upstream of or within, IGI with BMP2 (occurs in mesenchymal stem cell of adipose tissue) PMID:23399447
- MIR18A (microRNA 18a): involved in, IDA (occurs in mesenchymal stem cell of the bone marrow) PMID:34937502
- MIR203A (microRNA 203a): involved in, IMP (occurs in mesenchymal stem cell) PMID:31788111
- MIR205 (microRNA 205): acts upstream of, IGI with RUNX2, SMAD1 (occurs in aortic smooth muscle cell) PMID:25012146
- MIR214 (microRNA 214): acts upstream of, IMP (occurs in mesenchymal stem cell of the bone marrow) PMID:30703347
- MIR24-1 (microRNA 24-1): involved in, IMP (occurs in periodontal ligament) PMID:30378100
- MIR30B (microRNA 30b): involved in, IMP (occurs in valve interstitial cell; part of cellular response to BMP stimulus) PMID:23968872
- MIR320A (microRNA 320a): involved in, IDA (occurs in mesenchymal stem cell of the bone marrow) PMID:32271402
- MIR93 (microRNA 93): acts upstream of, IMP (occurs in mesenchymal stem cell of femoral bone marrow) PMID:28797104
- MIR98 (microRNA 98): acts upstream of or within, IMP (occurs in mesenchymal stem cell of the bone marrow) PMID:27860183
- NOG (noggin): involved in, IDA PMID:20675382
- PPARG (peroxisome proliferator activated receptor gamma): acts upstream of, IMP (occurs in mesenchymal stem cell) PMID:21042576; IMP (occurs in mesenchymal stem cell) PMID:21743293
- PTCH1 (patched 1): involved in, IMP (has input GLI1) PMID:16229683
- PTEN (phosphatase and tensin homolog): involved in, IDA PMID:22869525
- SKI (SKI proto-oncogene): involved in, IDA PMID:14699069
- SMAD6 (SMAD family member 6): involved in, IDA PMID:16299379; IMP PMID:22275001
- SMURF1 (SMAD specific E3 ubiquitin protein ligase 1): involved in, IDA PMID:16299379
- SUFU (SUFU negative regulator of hedgehog signaling): involved in, TAS PMID:11001584
- TNF (tumor necrosis factor): involved in, IEA
- TNFAIP6 (TNF alpha induced protein 6): involved in, IDA PMID:16771708; IDA PMID:18586671
- TWIST1 (twist family bHLH transcription factor 1): involved in, IMP PMID:16888803
- TWIST2 (twist family bHLH transcription factor 2): involved in, IDA PMID:11062344
- VEGFC (vascular endothelial growth factor C): involved in, IEA

Genes annotated directly: involved in, ISS; IEA (14):
- RANBP3L (RAN binding protein 3 like)
- SEMA4D (semaphorin 4D)
- TMEM64 (transmembrane protein 64)
- RIOX1 (ribosomal oxygenase 1)
- SOX9 (SRY-box transcription factor 9)
- ERFE (erythroferrone)
- TMEM53 (transmembrane protein 53)
- CITED1 (Cbp/p300 interacting transactivator with ED-rich tail 1)
- NBR1 (NBR1 autophagy cargo receptor)
- NOTCH1 (notch receptor 1)
- RORB (RAR related orphan receptor B)
- LIMD1 (LIM domain containing 1)
- NOCT (nocturnin)
- IPO7 (importin 7)

Genes annotated directly: involved in, ISS (4):
- MIR675 (microRNA 675)
- TRPM4 (transient receptor potential cation channel subfamily M member 4)
- MIR208A (microRNA 208a)
- MIR9-1 (microRNA 9-1)

GO term: negative regulation of osteoblast differentiation
Any process that stops, prevents, or reduces the frequency, rate or extent of osteoblast differentiation.
Identifier: GO:0045668
Synonyms: down regulation of osteoblast differentiation; down-regulation of osteoblast differentiation; downregulation of osteoblast differentiation
Parent terms: is a negative regulation of cell differentiation; is a regulation of osteoblast differentiation
Regulates: negatively regulates osteoblast differentiation
